# PMC6410042 F6

Organism: Homo sapiens
Source: Enrichr library PFOCR Pathways 2023
Set type: genes read from a pathway figure of a published paper
Resource: https://pfocr.wikipathways.org/

Genes (32):
- PSMB8 (proteasome 20S subunit beta 8)
- RARB (retinoic acid receptor beta)
- JAK1 (Janus kinase 1)
- IFITM2 (interferon induced transmembrane protein 2)
- OAS1 (2'-5'-oligoadenylate synthetase 1)
- IFIT1BL1
- TLR4 (toll like receptor 4)
- IFITM3 (interferon induced transmembrane protein 3)
- FITM1 (fat storage inducing transmembrane protein 1)
- STAT2 (signal transducer and activator of transcription 2)
- NOD1 (nucleotide binding oligomerization domain containing 1)
- OAS1G
- STAT1 (signal transducer and activator of transcription 1)
- TLR2 (toll like receptor 2)
- IFIT3B
- MYD88 (MYD88 innate immune signal transduction adaptor)
- TYK2 (tyrosine kinase 2)
- SOCS1 (suppressor of cytokine signaling 1)
- IFNG (interferon gamma)
- TLR3 (toll like receptor 3)
- TAP1 (transporter 1, ATP binding cassette subfamily B member)
- TNF (tumor necrosis factor)
- TLR7 (toll like receptor 7)
- FRK (fyn related Src family tyrosine kinase)
- IFIT1 (interferon induced protein with tetratricopeptide repeats 1)
- MX1 (MX dynamin like GTPase 1)
- OAS1A
- IRF1 (interferon regulatory factor 1)
- RNASEL (ribonuclease L)
- IRF9 (interferon regulatory factor 9)
- IFIT1BL2
- IFIT3 (interferon induced protein with tetratricopeptide repeats 3)

Study: PMC6410042
